nutrient uptake: decreased rate (leucine)
Saccharomyces cerevisiae S288C, Saccharomyces Genome Database phenotype annotations

Parent terms: is a nutrient uptake: decreased rate

Genes whose perturbation gives this phenotype (2):
- GTR1 (Rag GTPase GTR1): null, classical genetics, high pressure (25MPa), uptake of leucine at atmospheric pressure was significantly diminished in the null mutant after incu PMID:18245339; null, classical genetics, reduced temperature (15°C), uptake of leucine at 24 deg C. was significantly diminished in the null mutant after release from lo PMID:18245339
- MEH1 (Meh1p): null, classical genetics, high pressure (25MPa), uptake of leucine at atmospheric pressure was significantly diminished in the null mutant after incu PMID:18245339; null, classical genetics, reduced temperature (15°C), uptake of leucine at 24 deg C. was significantly diminished in the null mutant after release from lo PMID:18245339
